Phenotype: decreased colon length
Species: Rattus norvegicus
Database: Rat Genome Database, Mammalian Phenotype annotations
Description: reduced length of the portion of the large intestine between the cecum and the rectum
Identifier: MP:0013956
Synonyms: reduced colon length; short colon
Parent terms: is a abnormal colon morphology; is a decreased large intestine length

Genes whose perturbation gives this phenotype (1):
- Themis (thymocyte selection associated): PMID:22275874
